acrosomal matrix
Gallus gallus, Gene Ontology annotations

A structural framework, or 'dense core' at the interior of an acrosome. May regulate the distribution of hydrolases within the acrosome and their release during the acrosome reaction.

Identifier: GO:0043159
Parent terms: is a cellular anatomical structure; part of acrosomal vesicle; part of vacuole
Aspect: cellular component
Evidence codes: IEA electronic annotation

Genes annotated directly (1):
- DLD (dihydrolipoamide dehydrogenase): located in, IEA
